Signature: Liver_Dong09_120genes
Species: Homo sapiens
Database: GeneSigDB
Description: Supplementary table 1b. Up- and down-regulated tags in HCC. Down-regulated tags in HCC
Tissue: Liver
Study organism: Human
Platform: SAGE
Source paper: PMID 19171046, tableS1b1

Genes (96):
- ALDH2 (aldehyde dehydrogenase 2 family member)
- PLCB2 (phospholipase C beta 2)
- ABCG2 (ATP binding cassette subfamily G member 2 (JR blood group))
- CYP8B1 (cytochrome P450 family 8 subfamily B member 1)
- FAM177A1 (family with sequence similarity 177 member A1)
- S100A8 (S100 calcium binding protein A8)
- UBB (ubiquitin B)
- IGFBP3 (insulin like growth factor binding protein 3)
- FGFR1OP2 (FGFR1 oncogene partner 2)
- HAO2 (hydroxyacid oxidase 2)
- OSGIN2 (oxidative stress induced growth inhibitor family member 2)
- PPP1R3B (protein phosphatase 1 regulatory subunit 3B)
- VPS29 (VPS29 retromer complex component)
- RDH16 (retinol dehydrogenase 16)
- FABP1 (fatty acid binding protein 1)
- MAP4K4 (mitogen-activated protein kinase kinase kinase kinase 4)
- HPCA (hippocalcin)
- C1QA (complement C1q A chain)
- SAA2 (serum amyloid A2)
- CDIP1 (cell death inducing p53 target 1)
- SNRPB (small nuclear ribonucleoprotein polypeptides B and B1)
- VPS4B (vacuolar protein sorting 4 homolog B)
- HBD (hemoglobin subunit delta)
- MST1 (macrophage stimulating 1)
- EI24 (EI24 autophagy associated transmembrane protein)
- AFM (afamin)
- FCN3 (ficolin 3)
- CAPN2 (calpain 2)
- NARS1 (asparaginyl-tRNA synthetase 1)
- LY6E (lymphocyte antigen 6 family member E)
- NRXN1 (neurexin 1)
- AKR1C1 (aldo-keto reductase family 1 member C1)
- RIPK2 (receptor interacting serine/threonine kinase 2)
- CNOT2 (CCR4-NOT transcription complex subunit 2)
- MT2A (metallothionein 2A)
- SERPING1 (serpin family G member 1)
- CD302 (CD302 molecule)
- ADH1B (alcohol dehydrogenase 1B (class I), beta polypeptide)
- SLC22A1 (solute carrier family 22 member 1)
- OAF (out at first homolog)
- GNAQ (G protein subunit alpha q)
- ZGPAT (zinc finger CCCH-type and G-patch domain containing)
- IGFALS (insulin like growth factor binding protein acid labile subunit)
- HSD11B1 (hydroxysteroid 11-beta dehydrogenase 1)
- RTN1 (reticulon 1)
- HID1 (HID1 domain containing)
- RPS14 (ribosomal protein S14)
- DHRS4 (dehydrogenase/reductase 4)
- SLC25A20 (solute carrier family 25 member 20)
- F8 (coagulation factor VIII)
- TMBIM6 (transmembrane BAX inhibitor motif containing 6)
- DCXR (dicarbonyl and L-xylulose reductase)
- FOLR2 (folate receptor beta)
- SH3BGRL (SH3 domain binding glutamate rich protein like)
- HGFAC (HGF activator)
- HAMP (hepcidin antimicrobial peptide)
- FGB (fibrinogen beta chain)
- CFI (complement factor I)
- PSMB8 (proteasome 20S subunit beta 8)
- BHMT (betaine--homocysteine S-methyltransferase)
- PGBD1 (piggyBac transposable element derived 1)
- MGST1 (microsomal glutathione S-transferase 1)
- SERTAD4 (SERTA domain containing 4)
- ENPP5 (ectonucleotide pyrophosphatase/phosphodiesterase family member 5)
- ACAT1 (acetyl-CoA acetyltransferase 1)
- CYP1A1 (cytochrome P450 family 1 subfamily A member 1)
- ABCA4 (ATP binding cassette subfamily A member 4)
- EEF1A1 (eukaryotic translation elongation factor 1 alpha 1)
- KPNA2 (karyopherin subunit alpha 2)
- VAV2 (vav guanine nucleotide exchange factor 2)
- ACY1 (aminoacylase 1)
- F2 (coagulation factor II, thrombin)
- SDS (serine dehydratase)
- GNAI2 (G protein subunit alpha i2)
- ARHGEF1 (Rho guanine nucleotide exchange factor 1)
- HLA-A (major histocompatibility complex, class I, A)
- KLKB1 (kallikrein B1)
- CD74 (CD74 molecule)
- FGA (fibrinogen alpha chain)
- SH2D3A (SH2 domain containing 3A)
- AVPR1A (arginine vasopressin receptor 1A)
- ADH4 (alcohol dehydrogenase 4 (class II), pi polypeptide)
- ALKBH7 (alkB homolog 7, RNA demethylase)
- TMEM25 (transmembrane protein 25)
- JKAMP (JNK1/MAPK8 associated membrane protein)
- TTR (transthyretin)
- APOC1 (apolipoprotein C1)
- ALB (albumin)
- CLU (clusterin)
- HPD (4-hydroxyphenylpyruvate dioxygenase)
- HADH (hydroxyacyl-CoA dehydrogenase)
- LBP (lipopolysaccharide binding protein)
- CEP192 (centrosomal protein 192)
- C8B (complement C8 beta chain)
- C1S (complement C1s)
- P4HB (prolyl 4-hydroxylase subunit beta)
